# chlorpropamide

Organism: Homo sapiens
Source: DSigDB
Evidence: ChEMBL activity

Targets (6):
- NFKB1 (nuclear factor kappa B subunit 1): Potency 446.7 nM
- CYP2C9 (cytochrome P450 family 2 subfamily C member 9)
- CYP3A4 (cytochrome P450 family 3 subfamily A member 4)
- CYP1A2 (cytochrome P450 family 1 subfamily A member 2)
- CYP2C19 (cytochrome P450 family 2 subfamily C member 19)
- CYP2D6 (cytochrome P450 family 2 subfamily D member 6 (gene/pseudogene))
